# Microbody

Organism: Homo sapiens
Source: Harmonizome dataset COMPARTMENTS Text-mining Protein Localization Evidence Scores 2025
Set type: cellular component
Association: protein-cellular component associations from automated text-mining of biomedical literature
Measurement: association by text-mining

Cytoplasmic organelles, spherical or oval in shape, that are bounded by a single membrane and contain oxidative enzymes, especially those utilizing hydrogen peroxide (H2O2). (Gene Ontology, GO_0042579)

Genes (1000):
PPARG, PPARA, PPARD, ACOX1, PPARGC1A, INS, ACOX3, PEX5, SREBF1, ADIPOQ, XPR1, ABCD3, NR1H4, LEP, PEX11A, PEX19, LPL, PEX7, CD36, PEX3, IL6, PEX6, SCARB1, SIRT1, ABCD1,
EHHADH, CPT1A, TNF, PEX10, AKT1, SCARB2, PEX13, FABP4, IL1B, MTOR, SCD, PEX16, UCP1, SLC2A4, GPX3, GPX2, GPX7, PEX12, GNPAT, GPX8, PNPLA2, GPX5, GPX6, TGFB1, PEX2,
NR1I2, HADHB, LIPE, GOT2, RXRA, CPT2, PEX14, GCG, HMGCR, GAPDH, PIK3CG, NR1I3, ACADM, PIK3CA, PIK3CB, PEX11B, FGF21, GPR55, PTGS2, PPARGC1B, ACSL1, UCP2, CCL2, FBF1, ACAA1,
ACACA, MLXIPL, ACOX2, TP53, AGPS, NFE2L2, CYP7A1, ABCA1, PDK4, IL10, INSR, DGAT1, HIF1A, GPT, ESR1, FABP1, XDH, SYCP2, CEBPA, PLIN1, APOE, TFAM, IRS1, ECHS1, HMOX1,
FOXO1, IFNG, ACADL, JUN, TLR4, PEX26, STAT3, G6PC1, NFKB1, IGF1, ANGPTL4, CYP2E1, DNM1L, RETNLB, GSR, AHR, PLIN2, SREBF2, RETN, NR1H3, BCL2, SLC27A2, ESRRA, UCP3, CYCS,
ACADVL, AGXT, PIK3C3, DGAT2, NRF1, APOB, ADIPOR1, IDH1, ADIPOR2, ACLY, MYC, APOA1, PXDNL, CASP3, IDH2, CTNNB1, HMGCS2, SLC27A1, FIS1, CREB1, APOC3, MGLL, SLC25A17, AASDH, PPIG,
CPT1B, FABP5, SOD2, FADS2, SIRT3, GABARAPL1, ACBD5, TRPV1, NANOS3, KCTD11, CRAT, IL4, GABARAPL2, ULK1, ACSL5, NBR1, RARS1, IL1A, FAR1, G6PC3, CPT1C, DAO, PHYH, CXCL8, ATG7,
ACSL4, MFN2, G6PC2, LOX, PCK1, KEAP1, ACAA2, ATG5, ACOT8, CROT, GPR119, AMACR, PTEN, ABCD2, CD4, PINK1, ABCG1, PKM, PXMP2, PRDM16, MUSK, MTTP, ECI2, FOXO3, ELOVL5,
DNAH8, MAVS, BECN1, ACSL3, MFF, ACSL6, NOX4, MAPK3, H6PD, MMP9, ACE, SQSTM1, SOD1, SLC2A1, CD8A, DPP4, GSK3B, PRKACB, PRKACG, BAX, GLP1R, VCAM1, MAP4K2, FABP3, ICAM1,
HPGDS, PEX11G, LPIN1, NCOR1, CS, HSPA4, SLC5A2, PEX5L, HADHA, RARA, PNPLA3, CYBB, SLC25A20, NR0B2, EPHX2, EGFR, HADH, NAMPT, HAO1, LEPROT, STK11, HMGCS1, TINAGL1, ELOVL6, IRS2,
ACOT4, PRODH, CYP4A11, SLC2A2, MFN1, CCND1, PLIN5, ACADS, SERPINE1, MLYCD, GPX4, HSP90AA1, ACO2, ACO1, FFAR4, ACSS2, IL18, ALDH3A2, ECH1, TOMM20, ATG12, CIDEA, GLRX, POMC, IL13,
HDAC9, MAPK8, SLC27A5, APEX1, GPR18, HSP90AB1, SLC27A4, MGAM, CYP3A4, PCDHA4, ABCD4, NFKBIA, VDAC1, CIDEC, NAPEPLD, BNIP3, TFEB, EGF, ACACB, CYP27A1, AWAT1, ADRB3, ECI1, NQO1, RUNX2,
LIPC, ACOT1, IL2, NR1D1, TLR2, GRHPR, RPS6KB1, ALOX15, FNDC5, NR3C1, APP, DBI, ELOVL1, FFAR1, STAT1, KLK15, DECR2, DUOX1, CEBPB, BAAT, ESR2, SRC, RIGI, PAOX, BDNF,
CYP8B1, ABHD5, PRDX1, BMAL1, CYP1A1, GHRL, PTPN1, CD300C, MDH2, EDN1, MYB, COX4I1, FFAR2, PRDX4, PRKN, PNLIP, HAO2, PRDX3, NUDT7, CASP1, GPBAR1, SIRT5, FABP2, CCR2, NOX1,
BNIP3L, PCK2, MAP3K5, APOA2, BCL2L1, ACOT2, PXMP4, ABCG5, LDHA, PGK1, HOGA1, MYH14, CALCOCO2, RB1CC1, BGLAP, FN1, ESRRG, FOS, ACSS1, SOCS3, DNM1, CALM3, PECR, MYD88, LONP2,
MOCS2, ABCB11, ATG3, GPAM, AGTR1, CEBPD, SMAD3, IKBKB, ATM, HSPA5, ZNF346, AOX1, CCL5, GK, IRF3, FGF7, AKR1B1, STAT6, NANOS2, CYP2B6, ELOVL3, CYP7B1, KRTAP11-1, FGF10, IFNB1,
SOD3, FDPS, GK2, PIPOX, ALOX5, TIMP1, EPAS1, MUL1, CETP, FGF18, ELOVL2, JAK2, MRC1, ABCG8, FGF9, APOA5, FGF5, OPTN, CYP2C9, FGF6, FGF20, FGF17, FGF4, DDO, FGF16,
ATF6, FGF22, CALML3, RXRB, PCDHB16, FGF3, MIEF2, GPT2, FGF8, MVK, CYP1A2, CALML4, TYSND1, GSTK1, HDAC3, CYP19A1, CALML5, THRB, XBP1, CALML6, PARP1, SIRT6, ERN1, FDFT1, HSPA8,
EIF2AK3, RARB, CSF2, ATG13, ACBD4, NFE2, MMP2, IDE, KLB, SLCO6A1, NCOA1, EP300, NRIP1, MPO, FOXP3, GABARAP, TPI1, RARG, FGF19, MAP1LC3B, NLRP3, DUOX2, CASP9, PON1, ATG14,
FFAR3, CCN2, IFIH1, SIRT2, HOOK2, EGR1, LDLR, FUNDC1, ADH5, CD68, IRF1, ATG16L1, SNCA, HMGCL, IFNA1, RXRG, ARG2, METAP1, DDIT3, ALDH18A1, SLC22A5, ITGAM, TSC2, DIO2, PLIN3,
RPTOR, IGF1R, LAMP1, PRDX2, VAPB, VLDLR, SIRT4, CD274, SQLE, DNMT1, TXNIP, CASP8, FAR2, HNF1A, HMGB1, MIURF, IGF2, KAT2B, PTGES, TXNRD2, TKT, PYY, BSCL2, STAT5B, LGALS4,
ERBB2, PER2, H3-3B, SELE, GCLC, TM6SF2, CAV1, NPY, UGT1A6, CDKN2A, NPC1L1, ZNF260, MSTN, LOC102724560, LCAT, H3-4, H3C7, HSD11B1, RHEB, SLC27A6, ELOVL4, APOC2, CXCL1, H3-5, H3-7,
H3C13, TBK1, ACAD11, SMAD2, CDPF1, NR4A1, ANGPTL3, PTGS1, DHX58, HDAC1, ATG10, WIPI1, PCSK9, ATF4, FABP6, ABCB4, DAND5, PCNA, COL1A1, UGT1A1, PGR, SLC10A2, SCGB1D1, PLIN4, SLC35A2,
PMVK, GSTP1, INSIG1, TXN2, STAT5A, NCF1, PIK3R4, KAT2A, TRAF6, NR3C2, CYB5A, NGF, KLF4, ALDH2, UGT1A4, RELA, MAOB, CYP4F3, USP30, NUDT19, TXNRD1, AKT2, FTO, CRY1, PLA2G4A,
CCL3, CD44, AMY2A, FABP7, IDI1, ABCG2, FBP1, RBP4, PTPRC, SLC10A1, DECR1, MT1E, SIRT7, MAPK1, TKTL1, MPV17, HMGA1, OLR1, CYB5B, EIF2AK2, AGRP, GGPS1, ATG101, TKTL2, CKM,
SDHC, GABPB1, ANXA5, TLR9, UGT1A10, CALR, FZR1, NPC1, THRSP, PLTP, SCD5, ACADSB, PTGIS, VAPA, UGT1A7, MAOA, CANX, TLR3, CYP1B1, CDK4, CREBBP, HPRT1, BACE1, MAF, TBL1X,
PFKM, NOX5, CTLA4, CYP2J2, UGT1A8, PGK2, CXCR4, GOLPH3, KDR, CRABP2, ABCB1, CYP2C19, SDHB, TNFSF11, NR1H2, TNFRSF1A, CXCL12, PFKFB3, ACOT12, CYP2C8, RHOT1, HSPA9, CKMT2, NKRF, CAMKK2,
IL22, HCAR2, IDO1, OSBP, CKB, SLC7A1, CD40, GDAP1, LPCAT3, VPS13D, SRXN1, CYP4F2, MAP2K1, CKMT1B, CSF1, TRIM37, PLG, BDH1, AMBRA1, IL5, CD163L1, CD86, VCP, ACHE, AMY1B,
RHOA, AMY2B, CCNL2, PYGL, DHRS4, IRF7, CLOCK, BRCA1, GPAT4, SHMT1, CDK2, CISH, LCN2, APLN, CCR5, SOAT1, IGFBP1, GPD1, CYBA, IL33, CCL4, MYOD1, ITGAX, MMP3, MAPK14,
SDHA, MAP1S, PNPLA8, NR5A2, PARK7, AGPAT2, HSDL2, BRAF, PTGER4, GET3, E2F1, CLYBL, PHGDH, SCAP, ACOT6, DNAJB1, UVRAG, CD163, NANOS1, B3GAT2, JAK1, KLF15, AGER, SPTLC1, NAAA,
BCL2A1, MMP1, SLC2A3, PJVK, FASLG, TOMM70, MC4R, MARCHF5, EIF2S1, TCHP, DHRS11, SMAD4, SOX9, ENO1, SEC61A1, GLUL, MAP1B, CYP2C18, AQP7, CYP51A1, NPPA, PFAS, CHUK, BCL2L11, OGDH,
CD34, CX3CR1, MDM2, RAB5A, TAC4, EPHX1, PPIF, GLB1, RBP1, DHCR7, CSF3, COX4I2, AKR1D1, CUL3, THBS1, OCLN, ALDH1A1, IAPP, PRDX5, TRPA1, THRA, IDH3A, TFRC, PECAM1, FBXO32,
PYGB, TBP, LPIN2, CREB3L3, SPTLC2, EIF4EBP1, NR4A2, PDK2, MCL1, PYGM, TAX1BP1, ALDH9A1, CDK5, VSIG2, ADCY10, RIMBP2, MYF5, PTGDS, CRTC2, SLC25A19, DHCR24, PRKCA, CYP26A1, PRL, CRY2,
MAP1LC3A, ACE2, ETFDH, CTSB, GCLM, CDK1, GLS2, KDELR1, KL, DR1, ADH1A, INSIG2, KLF2, PRKAA2, CXCL9, HSD3B7, MBOAT7, CYP4A22, SLC16A1, RPS6KB2, EXOSC4, YY1, STX17, PLA2G2A, FGFR4,
GSTA1, BMP2, TREM2, TMEM135, RAB18, SORD, ATF3, LIPG, VNN1, SPTLC3, ABCC2, TALDO1, ACOT13, PLPP2, SHMT2, AGPAT3, CD80, GPAT3, FOXO4, CYP17A1, PDCD1, ATG4B, REL, SLC16A3, MAPT,
PCDHA6, CX3CL1, SLC5A1, CTSD, BIRC5, IRAK1, IL1R1, AKR1C3, ALDH7A1, LAMP2, GATA3, TNFRSF10B, SOCS1, CRABP1, SHBG, NOX3, BBOX1, MAT1A, CTSS, MERTK, TLR7, PTGIR, EEF1A1, SPAST, PLEK,
CYP39A1, THY1, NCF2, TJP1, TERT, MCAT, HDAC2, VPS35, CAMK4, HSD17B13, PLPP3, TRIM26, HSD11B2, CRYZ, HSPD1, ABHD6, RMDN3, EIF2AK4, DHFR, MMUT, SNAI1, G0S2, TNFRSF11B, PCDHGA5, TOMM40,
PSEN1, SP7, IKBKE, SOX2, GUSB, FOXM1, IL15, HDAC6, GYS2, GCGR, ITPR1, ULK2, YAP1, FOXA2, SULT2A1, POU5F1, RARRES2, MVD, NCOA2, PTRH2, AHSG, HPGD, RSAD2, AGPAT1, GSTM1,
MMP13, ASS1, DNMT3A, IGFBP3, PARL, R3HCC1L, PLEK2, ACSM3, GPER1, SLC1A5, TBC1D4, MCU, SLC25A1, SESN2, SLC16A4, MYH6, ATP4A, NPC2, KHK, EZH2, B2M, UGT1A9, CFTR, ATP12A, CYP27B1,
BMP7, TSPO, RETREG1, DAGLA, ATAD1, SMAD7, IMMT, GLRX2, DICER1, SLC7A11, NT5E, CCNA2, KRT18, ADRB2, EIF4E, FAT1, HSPB3, NUDT12, GDF15, GNRH1, SUMO1, ITPR3, ERLN, CDKN1B, ACOT9

Link: http://amigo.geneontology.org/amigo/term/GO:0042579
